developmental and epileptic encephalopathy 43
Rattus norvegicus, Rat Genome Database disease ontology annotations

A developmental and epileptic encephalopathy characterized by onset in the first year of life of seizures, global developmental delay, and mild to moderate intellectual disability that has material basis in heterozygous mutation in the GABRB3 gene on chromosome 15q11.

Identifier: DOID:0080447
Synonyms: DEE43; early infantile epileptic encephalopathy 43; EIEE43
Parent terms: is a early infantile epileptic encephalopathy; is a autosomal dominant disease; is a developmental and epileptic encephalopathy
Evidence codes: ISO sequence orthology

Genes annotated directly (1):
- Gabrb3 (gamma-aminobutyric acid type A receptor subunit beta 3): ISO from ClinVar PMID:23934111 | susceptibility, ISO from OMIM
